Gene list: ion transport (GO:0006811)
Species: Drosophila melanogaster
Database: FlyEnrichr library GO Biological Process 2018
Set type: genes annotated to a Gene Ontology biological process

Genes (67):
- alka (alkaliphile)
- Atpalpha (Na pump alpha subunit)
- Capa (Capability)
- CG15096 (uncharacterized protein)
- CG18788 (uncharacterized protein)
- CG3036 (uncharacterized protein)
- CG3649 (uncharacterized protein)
- CG42260 (uncharacterized protein)
- CG6927 (uncharacterized protein)
- CG6978 (uncharacterized protein)
- CG7091 (uncharacterized protein)
- CG7881 (uncharacterized protein)
- CG8916 (uncharacterized protein)
- CG9826 (uncharacterized protein)
- CG9864 (uncharacterized protein)
- CngA (Cyclic nucleotide-gated ion channel subunit A)
- CngB (Cyclic nucleotide-gated ion channel subunit B)
- Cngl (Cyclic nucleotide-gated ion channel-like)
- dmGlut (Dietary and metabolic glutamate transporter)
- GluClalpha (Glutamate-gated chloride channel subunit alpha)
- GluRIA (Glutamate receptor IA)
- GluRIB (Glutamate receptor IB)
- Grd (Glycine receptor)
- HisCl1 (Histamine-gated chloride channel subunit 1)
- iav (inactive)
- JYalpha (JYalpha)
- Lcch3 (Ligand-gated chloride channel homolog 3)
- MFS1 (Major Facilitator Superfamily Transporter 1)
- MFS10 (Major Facilitator Superfamily Transporter 10)
- MFS12 (Major Facilitator Superfamily Transporter 12)
- MFS14 (Major Facilitator Superfamily Transporter 14)
- MFS15 (Major Facilitator Superfamily Transporter 15)
- MFS17 (Major Facilitator Superfamily Transporter 17)
- MFS18 (Major Facilitator Superfamily Transporter 18)
- MFS3 (Major Facilitator Superfamily Transporter 3)
- MFS9 (Major Facilitator Superfamily Transporter 9)
- nAChRalpha1 (nicotinic Acetylcholine Receptor alpha1)
- nAChRalpha2 (nicotinic Acetylcholine Receptor alpha2)
- nAChRalpha3 (nicotinic Acetylcholine Receptor alpha3)
- nAChRalpha4 (nicotinic Acetylcholine Receptor alpha4)
- nAChRalpha5 (nicotinic Acetylcholine Receptor alpha5)
- nAChRalpha6 (nicotinic Acetylcholine Receptor alpha6)
- nAChRalpha7 (nicotinic Acetylcholine Receptor alpha7)
- nAChRbeta1 (nicotinic Acetylcholine Receptor beta1)
- nAChRbeta2 (nicotinic Acetylcholine Receptor beta2)
- nAChRbeta3 (nicotinic Acetylcholine Receptor beta3)
- NaPi-T (Na[+]-dependent inorganic phosphate cotransporter)
- nompC (no mechanoreceptor potential C)
- nrv1 (nervana 1)
- nrv2 (nervana 2)
- NtR (NtR)
- ort (ora transientless)
- pHCl-2 (pH-sensitive chloride channel 2)
- Picot (picot)
- Pkd2 (Polycystic kidney disease 2)
- porin (porin)
- Porin2 (Porin2)
- pyx (pyrexia)
- Rdl (Resistant to dieldrin)
- SecCl (Secretory chloride channel)
- TrpA1 (Transient receptor potential cation channel A1)
- Trpgamma (Transient receptor potential cation channel gamma)
- trpl (transient receptor potential-like)
- Trpml (Transient receptor potential cation channel, mucolipin)
- VGlut (Vesicular glutamate transporter)
- wtrw (water witch)
- wwk (white walker)
